# Alternative Lengthening of Telomeres in Cancer

Organism: Homo sapiens
Source: Enrichr library Elsevier Pathway Collection
Set type: genes taking part in a curated pathway
Resource: http://www.transgene.ru/disease-pathways/

Genes (18):
DMC1, ATRX, TCEAL7, ATR, ATM, H3-3A, MND1, TERT, XRCC3, XRCC2, PSMC3IP, MYC, BRCA1, RAD51, DAXX, TP53, BRCA2, E2F1
